Set: PMC10946270__F3
Species: Homo sapiens
Database: Harmonizome dataset PFOCR Pathway Figure Associations 2024
Description: Classical and alternative pathways of NF-KB signalling are mediated by a variety of receptors and signalling molecules, including TLR, CD30L, CD40L, RANKL, etc (Pathway Figure Optical Character Recognition, )
Study: PMC10946270
Link: https://pfocr.wikipathways.org/figures/PMC10946270__F3.html
Set type: pathway
Association: protein-pathway associations extracted from figures in published literature
Measurement: association by literature curation

Genes (8):
BCL10, CARD11, IRAK1, IRAK4, MALT1, MYD88, RELB, TRAF6
